M2a macrophage, Blood
Homo sapiens, CellMarker 2.0

Papers: Lipidome profiling with Raman microspectroscopy identifies macrophage response to surface topographies of implant materials. Proceedings of the National Academy of Sciences of the United States of America 2021 (PMID 34934001)
Tissue: Blood
Condition: normal

Marker genes (1):
- MRC1 (mannose receptor C-type 1): reported as CD206; experiment (PMID 34934001)
